microRNA set: SNARE complex assembly (GO:0035493)
Species: Mus musculus
Database: miEAA, GO Annotations indirect mature

microRNAs (62):
- mmu-miR-362-5p
- mmu-miR-9-5p
- mmu-miR-124-3p
- mmu-miR-466m-3p
- mmu-miR-21a-3p
- mmu-miR-466c-3p
- mmu-miR-297b-5p
- mmu-miR-297b-3p
- mmu-miR-758-3p
- mmu-miR-466a-3p
- mmu-miR-329-3p
- mmu-miR-339-5p
- mmu-miR-1b-5p
- mmu-miR-181a-5p
- mmu-miR-7a-1-3p
- mmu-miR-669m-3p
- mmu-miR-125a-5p
- mmu-miR-669f-3p
- mmu-miR-3078-5p
- mmu-miR-346-5p
- mmu-miR-466o-3p
- mmu-miR-466d-5p
- mmu-miR-351-5p
- mmu-miR-3089-5p
- mmu-miR-3110-5p
- mmu-miR-466k
- mmu-miR-10b-5p
- mmu-miR-466i-5p
- mmu-miR-298-5p
- mmu-miR-7a-2-3p
- mmu-miR-466i-3p
- mmu-miR-340-5p
- mmu-miR-466l-5p
- mmu-miR-466f-3p
- mmu-miR-19a-3p
- mmu-miR-665-3p
- mmu-miR-709
- mmu-miR-34c-5p
- mmu-miR-466d-3p
- mmu-miR-466b-3p
- mmu-miR-495-3p
- mmu-miR-425-5p
- mmu-miR-297a-5p
- mmu-miR-541-5p
- mmu-miR-804
- mmu-miR-466p-3p
- mmu-miR-466n-3p
- mmu-miR-1192
- mmu-miR-10a-5p
- mmu-miR-19b-3p
- mmu-miR-292a-5p
- mmu-miR-362-3p
- mmu-miR-742-3p
- mmu-miR-30e-5p
- mmu-miR-467g
- mmu-miR-5135
- mmu-miR-466e-3p
- mmu-miR-5125
- mmu-miR-149-5p
- mmu-miR-1195
- mmu-miR-297c-5p
- mmu-miR-290a-5p
